# SCML2 (Scm polycomb group protein like 2)

Organism: Homo sapiens
Source: ChIP-Atlas target genes
Method: ChIP-seq peaks within 1 kb of the transcription start site, averaged over public experiments; at most 1,000 genes are listed

Genes ranked by mean peak score (1000):
KMT2A, SNX12, ZNF76, MKX, HSPE1-MOB4, HSPE1, HSPD1, GET4, NEK2, ZFP64, MTRNR2L8, WASHC2C, MTRNR2L2, WASHC2A, LAMP1, TOR1AIP1, DGCR8, RGPD2, RGPD1, BAX, HEXA, MARCHF8, ZNF143, MTHFR, CLCN6,
MCOLN1, C7orf25, AP5Z1, TMEM101, UBE2Q1, USP31, LRP2, CUTA, RPLP1, SLC35E2B, SNAP29, PI4KA, ZBTB40, ATP6V0D1, SKIC2, NELFE, DEDD, CDK4, SLC35E2A, SDF4, B3GALT6, AFF4, NCDN, KIAA0319L, RCAN1,
RPL12, LRSAM1, TTLL11, USP9X, SIRT1, SYNRG, RPL37, DDAH2, FTH1, HPS5, GTF2H1, CDK5RAP2, UQCRHL, RPS19, MRPL36, TMEM217, TBC1D22B, TMEM131, KLHL12, DYRK1B, TMEM94, UBN1, GLYR1, RPS29, HBE1,
PTPDC1, ARMC9, YBX1, AMDHD2, HBG2, SLX4IP, SLC35A5, ATG3, CAMLG, RPL8, TOR1A, PTBP1, MTCH1, MCMBP, TBP, PSMB1, ZNF507, FTL, YJEFN3, RPL32, RPS23, ATP6AP1L, VPS16, PCED1A, GSTA4,
MIF, TMSB10, H4C9, BLOC1S5, ATP6V0E1, CLCN7, RPUSD4, SIRAL1, WDR62, THAP8, NDUFS2, NMU, PRAME, VPS26A, FNIP1, TBC1D17, AKT1S1, FAM193B, TAB3, CCDC107, CPEB4, IFITM1, SLC37A3, CC2D1B, ZC3H10,
RPL41, MFSD1, RPL35A, IFITM2, KIF15, KIAA1143, SCYL3, PABPC1, TMEM17, PRPSAP1, IMP4, VMA22, USP21, SUB1, KRABD2, TBL3, SGO1, RACK1, ZFP36L1, DHDDS, PRR14, RRAGC, HBG1, NOP10, HBA1,
ZBTB17, PRDX6, HBA2, RPL23A, SPPL3, ANKRD12, ZNF524, RCBTB1, FIZ1, NAGPA, RPS12, SLX1B, SLX1A, EIF1, BOLA2-SMG1P6, BOLA2B, BOLA2, EIF1B, TPT1, RPL37A, HOXC13, ANP32B, SLC35B2, COX7C, TBC1D30,
PLD3, GNS, C19orf47, PRRC2C, UBB, NAA60, LRRC37A3, SUMF1, HBM, ING4, KAT5, MIEN1, COMMD8, TEPSIN, STMN1, NDUFAF8, ITGB1BP2, KPTN, RPL13, RMND1, DCPH1, TRAF7, CSTB, VPS52, RPS18,
NDUFC2-KCTD14, NDUFC2, DCK, C10orf53, SPMIP1, ZNF747, KDM6A, CACUL1, SLC39A4, HMGN2, RPS11, PGCKA1, LY6G5B, RPL30, RAD9A, PPP1R12B, MCM7, AP4M1, TM9SF4, CD164, SF3B5, HDAC4, RPL26, SLC38A7, RETREG2,
NUDCD3, CNPPD1, H1-2, EHD3, CAPN14, SPHK2, DEPTOR, GBX2, UQCRQ, SH3BGRL3, RBM10, NDUFB11, GDF9, TUBD1, RPS6KB1, TOMM40L, EIF5B, SLC17A5, BLOC1S1, RPL28, NPM1, C19orf33, EPN1, ARHGAP12, PAGR1,
TMEM116, ERP29, RPL31, RNF113A, NDUFA1, CREBRF, TRAPPC4, RPS25, PTTG1, MTRNR2L9, SPRING1, RNFT2, PPDPF, TXNDC15, TRMO, NKIRAS1, PTMA, NARS1, BACC1, ATP6V1G1, SLMAP, METTL17, RPLP2, ATP6V0B, ZC3H11A,
RAD50, ALDH3A2, MED13, PABPC4, NEMF, NRAS, RUSC1, RPA2, COQ9, CIAPIN1, SLC15A1, CRKL, ANGEL1, PFN1, MIS18A, UBAP2L, KMT2E, EFCAB10, DYRK1A, LTAP1, DDIT4, RAB24, PRELID1, H2BC12, H2AC12,
FRA10AC1, NUP188, DOLK, CLN3, IPPK, FAM174C, ATE1, RPL36, HOOK2, DNAJC16, SERF2, AIP, PGLS, HCFC2, GLT8D2, BTF3, SACK1E, TRAPPC8, RPL11, OST4, RPL10A, CAPN7, PSMB2, PEX7, SZRD1,
ANXA6, MED23, EXOSC6, KAT7, FAF1, CLIC1, CACNA1F, LMNB1, IFITM3, DOHH, ATP6V0C, PELP1, STX10, RNMT, IER2, MIMS1, DYNC2I2, WASHC4, SMG5, SELENOH, CUEDC2, VPS50, HEPACAM2, GP1BB, COX8A,
STK40, SEM1, DPH6, PABPC3, SOCS5, GAL, STX18, CHMP2B, GIPC1, PEF1, MYL4, SPATA1, GNG5, CATSPERG, PDCD6IP, DNALI1, PYCR2, DCAF6, ATP5MC3, SLC25A13, PANK3, UQCC6, ATP5ME, ANGEL2, SCAND1,
SLC36A1, RPL36A-HNRNPH2, RPL36A, H2BC12L, BTK, MRPL41, CCDC88A, RIMOC1, APBA2, CMPK2, NPTN, TEX10, NPL, MRPS15, HBZ, VAPA, EIF5AL1, MRPL40, HIRA, AFTPH, YPEL5, RRM1, RPL23, H4C3, EIF3B,
RPL6, RPL21, TOP3B, GDAP1, ACTR3B, PEX3, MICOS13, HSD11B1L, ADAT2, MTF2, MCUR1, CSDE1, STXBP5, ADM5, RSU1, BAIAP2, COX5A, ATP6V1C1, ALG8, COXFA4, PRDM10, OAZ1, EIF2D, CDC37, SEPTIN2,
RPL19, INTS12, HDLBP, GSTCD, KATNB1, OSBPL11, MDP1, DIAPH1, SPNS1, WDR53, RTL8C, FBXO45, RRP36, KAT6A, ECH1, TRMT112, RPS8, PIK3C3, NOTCH2NLA, NDUFB7, STMP1, KDM4C, PEPD, MRPL39, HNRNPM,
DNMT1, UBA52, SDHAF3, SLC68A1, LNPK, ENTREP3, CRELD2, ALG12, ZC3H18, NDUFB5, MRPL47, GPX1, MYL12A, SLC25A51, MRPL34, CDK7, CCDC91, VWA7, SHLD1, PRPF3, ZNRD2, NTMT1, KCNH1, ATP5F1D, ACBD6,
GPR108, CRBN, WDR83OS, TOP1, NUP214, LMTK2, HAGH, FAHD1, WASHC5, TM9SF1, NSMCE2, GPR137, FDX2, TRIM39, RPL15, NDUFB4, HOXA4, SLC16A1, NEURL2, MRPL17, CTSA, CGB1, TSEN15, THAP5, RPS27,
RACGAP1, NDUFA11, DNAJB9, CSTF2T, ZNF513, MRPS18C, HELQ, CEP162, PSMC2, NOTCH2NLB, FAU, DQX1, ZC3H4, WDR46, UFD1, PFDN6, CDC45, NICOL1, C1orf174, STYXL1, RPS20, RBBP6, DPY19L4, DOK3, PTMS,
FAAP24, CEP89, VPS4B, TPGS1, NAP1L1, HDAC2, RAB36, DMAC1, TMEM42, SLC25A6, CCNI, TOMM7, RPL27, NOTCH2NLC, ELMO3, TRAPPC2L, RPS16, MRPL51, GALNS, GALC, EIF4E, TXN, RPL14, QKI, PRKDC,
MORC2, MCM4, CTSC, SOCS2, NDUFS1, HOXD1, EEF1B2, B4GALT3, MMP24OS, MMP24-AS1-EDEM2, COX6A1, AMH, NACA2, AURKAIP1, SPCS1, PIGV, HMGA1, GLT8D1, GIT2, CPLX2, SCAMP3, POP7, PKN2, RILP, RHEB,
MRPL18, HMGB2, SLC24A1, INTS14, IMP3, VPS33A, PC, NMT1, DCAKD, DCAF10, SMIM30, SASS6, ID1, HACD2, ATN1, TRIM37, CD68, ZNF318, TTC3, SPOCD1, PIGP, DMAP1, ARL2, MAN2C1, ZBED5,
SLC44A4, PSMA5, ENSA, TSC2, PIP4K2B, PCBP1, NTHL1, CCDC9, PSMB5, GTF3C6, ATP5MG, NDUFAB1, UBE2M, SLC60A2, SLC35D4, SKAP2, IQCH, CEP63, ANAPC13, AAGAB, SKP1, RTL8A, RPS27A, PPP1R35, JPT1,
CLHC1, CDIN1, TXN2, DNAJB6, UVRAG, OR2AE1, GEMIN8, EIF5A2, AP2B1, HPS1, DHX58, CD2BP2, AHCYL1, FASTK, B4GALT2, KCNAB3, CCDC124, BLVRB, TWNK, MRPL43, HINT1, RPS28, PICALM, NDUFA7, HOXB7,
SLC25A32, MTRNR2L6, DCAF13, MZT2A, WDR97, PTDSS1, MTERF3, DUSP1, RLF, DND1, DARS2, CENPL, ZNF785, ZMAT5, UQCR10, PRMT3, HBP1, PIP5K1A, PCOTH, MIPEP, GYPC, CUL7, BRWD1, WDR6, HERC2,
EIF4G1, B3GALT4, PTP4A2, POLA1, DYNC1I2, ZNF740, ZAR1L, TAF3, MYG1, CSAD, CKS2, BRCA2, WDR90, RPS21, RAB29, MT2A, CHCHD5, PAXX, CMBL, CLDN15, UBE2B, SRI, SCPEP1, MIGA1, EIF3F,
CDKL3, AATF, TOP3A, SMCR8, H2BC11, H2AZ1, H2AC11, DUT, TMUB1, IFT56, TIMM10B, ARFIP2, ADNP, ZNF292, TBC1D14, STX16, SNRPE, NUP35, TPR, PIP4P1, ODR4, GTPBP3, GSTP1, U2SURP, STT3B,
HSPB1, VGF, TEF, ZNF789, ARFGEF2, SLC25A44, SERINC4, PCF11, JUND, HYPK, DARS1, PTP4A3, MFN1, ITGB1, DVL2, DMTF1, SIRT4, RERE, CUL5, ZNF593, RDH5, ATG101, WASL, TMOD4, POR,
IP6K1, FAM131A, EN2, THAP1, UBXN1, TUBA1C, SETD5, OSGEP, LRRC37B, KIDINS220, CEND1, C21orf91, ASAH1, APEX1, TOMM5, NCOA6, INTU, SIRAL2, CFAP141, SNX16, MTMR9, SRSF2, POLG, NBN, MPC2,
DYNLL1, CCDC24, ACTR8, NRF1, MGST3, MAP4K2, HOXA7, HMGN1, DDX21, ATP6V1H, UBE2D2, SLC25A3, APOBEC3D, ZFAND3, WDR11, USP15, PIK3R3, LIN54, GPC6, EPC1, ZSCAN30, YY1AP1, SOD1, MRPS21, MAP10,
LSG1, DAP3, FAM3C, CTNNB1, VPS8, USE1, SNRPF, MFF, ABTB1, UBE2L3, TTC4, ST6GALNAC3, KMT5B, TBC1D22A, RGL2, GAA, DUS4L-BCAP29, DUS4L, COG5, XYLB, TRPM7, NUF2, IER5, GSTO1, EID1,
BMS1, STX5, SKA3, RNF146, MRPL57, METTL26, IQSEC3, POFUT4, ELOVL4, TMEM181, TDG, RAD23A, ZNF182, TMEM108, STRAP, SPACA5, SENP8, RABEP1, MYO9A, CHCHD10, AKIRIN1, VPS11, TPM3, SREK1, RAPGEF1,
CNNM2, ADAM10, ZNF581, ZNF580, NOP16, HIGD2A, H2BC26, H2AC25, FZD1, ZFP91, PRKAG1, NFX1, MTLN, KLF14, TSLIG3A, DNPH1, ARHGEF12, THNSL1, SHPRH, NME3, MRPS34, GORASP2, EME2, E2F6, CSTF3,
BMP2K, ASPSCR1, TMEM256, PAXIP1, IFFO1, TMEM185B, RPN2, PTPN6, MROH8, BCL6, SSBP1, PKNOX1, ALDH4A1, AGK, PHC2, GTPBP6, RNF20, PDCL3, MAPRE1, SETMAR, POC1B-GALNT4, NUTM2E, NECAP1, NCBP2AS2, NCBP2,
MYO15A, HIBCH, GALNT4, DPP9, CENPW, TMEM183BP, TBC1D5, SMPD4, PRDX2, POLR3D, MZT2B, METTL3, ZCCHC4, SYN1, GARS1, TOPORS, SUMF2, TZMP1, GID4, EIF2B3, ATPAF2, ADPGK, ZNRF3, TMC4, TEX52,
SIPA1, MRM1, DCTN4, OGDHL, NFE2L1, MYL12B, HSDL1, GIGYF1, DNAAF1, AKAP9, URB2, ULK4, TMX2, TMEM242, TMEM219, TAF5L, RMND5B, PRKAB2, NOL8, MED19, DRC8, CHD1L, CENPP, ZMYM6, MRPL44,
COLEC11, SMAP1, SLC12A7, AKAP8, UNC45A, TSR3, SCRIB, RALBP1, NR1D2, NOCT, GNPTG, ERAP1, CORO7-PAM16, CORO7, AMMECR1L, WRAP53, TP53, RPL10, PHF20, CALU, APC, ZBTB37, TRMT2A, RSBN1L, RANBP1,
POLR1H, OVCA2, MATCAP2, ANLN, AGFG1, TMEM191B, PRDX4, NMNAT1, MTDH, LZIC, H2BC4, H2AC6, ZC3H6, VCL, TOM1, SLC5A6, RMC1, LARS2, ATRAID, ARMC8, SNX3, SECISBP2L, RBM45, PHF6, MRPL3
